Organism: Homo sapiens
Source: Enrichr library Rare Diseases GeneRIF Gene Lists
Set type: genes associated with a disease
Resource: https://www.ncbi.nlm.nih.gov/gene/about-generif

Genes (36):
KRAS, PKHD1, LDB3, TAFAZZIN, AK2, ADRB2, PTPN1, CDKN2A, DTNA, OPA1, MTHFR, HADHA, CASP8, MTR, ADAR, U2AF1, CLPB, TSEN54, SDHA, ADRA2A, ABCB11, NOS1AP, CAMP, PMM2, MT-TL1,
ADRB1, NPC1, FABP3, BID, PRF1, ADRA2B, ADRA2C, ANXA5, POMT2, DNAJC19, U2AF2

Gene list: Barth syndrome
